Organism: Homo sapiens
Source: Harmonizome dataset ENCODE Transcription Factor Binding Site Profiles (part 1 of 2)
Set type: transcription factor binding site profile
Association: gene-transcription factor binding site profile associations by binding of transcription factor near transcription start site of gene in cell line
Measurement: transcription factor DNA-binding by ChIP-seq

Genes (4947):
AAAS, AAMP, AAR2, AARS1, AASDH, AATF, ABCA15P, ABCA17P, ABCA3, ABCB10, ABCB6, ABCB8, ABCC10, ABCC4, ABCC5, ABCE1, ABCF2, ABCF3, ABHD14A, ABHD14A-ACY1, ABHD14B, ABHD17B, ABHD18, ABHD5, ABITRAM,
ABT1, ACAA1, ACACA, ACAD10, ACAD9, ACADM, ACADSB, ACAP3, ACAT1, ACAT2, ACBD5, ACBD6, ACCS, ACHE, ACLY, ACO2, ACOT7, ACOX3, ACP1, ACSM3, ACTB, ACTG1, ACTL6A, ACTL8, ACTMAP,
ACTN3, ACTR1B, ACTR2, ACTR3, ACTR3B, ACTR3C, ACVR2B, ACY1, ADAM15, ADAM17, ADAMTS14, ADAMTS3, ADAMTS6, ADAR, ADAT2, ADCK1, ADCK5, ADGRE5, ADGRF3, ADH5, ADI1, ADIPOR2, ADIRF, ADK, ADNP,
ADO, ADPGK, ADPRS, ADSL, ADSS2, AEBP2, AEN, AFF1, AFG1L, AFG2A, AFG3L2, AFMID, AGAP3, AGBL3, AGBL5, AGFG2, AGL, AGO3, AGPAT1, AGPAT2, AGPAT5, AGPS, AHCTF1, AHCYL2, AHI1,
AHI1-DT, AHSA1, AHSA2P, AIDA, AIG1, AIMP1, AIMP2, AIRIM, AJUBA, AK2, AK3, AKAP1, AKAP10, AKAP11, AKAP8, AKAP8L, AKIRIN2, AKR1A1, AKT1S1, ALDH16A1, ALDH18A1, ALDH1B1, ALDH4A1, ALDOC, ALG1,
ALG11, ALG13, ALG2, ALG3, ALG5, ALG8, ALKBH1, ALKBH2, ALKBH4, ALKBH6, ALKBH8, ALMS1, ALOX12, ALYREF, AMD1, AMN1, AMPD2, AMZ2, ANAPC1, ANAPC10, ANAPC11, ANAPC13, ANAPC16, ANAPC2, ANAPC4,
ANAPC5, ANAPC7, ANGEL1, ANGEL2, ANKHD1, ANKHD1-EIF4EBP3, ANKIB1, ANKMY2, ANKRA2, ANKRD10, ANKRD12, ANKRD16, ANKRD17, ANKRD18DP, ANKRD28, ANKRD31, ANKRD37, ANKRD40, ANKRD42, ANKRD45, ANKRD49, ANKS3, ANKS6, ANLN, ANO6,
ANO8, ANP32A, ANP32B, ANP32E, ANPEP, ANTKMT, ANXA2, ANXA2R, AOPEP, AP1AR, AP3D1, AP3M1, AP3M2, AP3S1, AP4B1, AP4M1, AP5S1, AP5Z1, APBA3, APBB3, APEH, APEX1, APOC4, APOC4-APOC2, APOL2,
APOLD1, APOM, APOO, APRT, AQP10, AREL1, ARF1, ARF4, ARF6, ARFIP2, ARFRP1, ARHGAP1, ARHGAP11A, ARHGAP11B, ARHGDIA, ARID1A, ARID1B, ARID3A, ARID4A, ARID4B, ARIH2, ARIH2OS, ARL1, ARL16, ARL2,
ARL2-SNX15, ARL2BP, ARL3, ARL4A, ARL5A, ARL6IP6, ARMC1, ARMC10, ARMC5, ARMC6, ARPC1A, ARPC4, ARPC4-TTLL3, ARPC5L, ARPP19, ARRDC1-AS1, ARRDC2, ARRDC3, ARSK, ARV1, ARVCF, ASAH2B, ASB13, ASB7, ASCC1,
ASCC3, ASF1B, ASH1L, ASH2L, ASIC1, ASIC4, ASL, ASNS, ASPH, ASPSCR1, ASXL1, ATAD1, ATAD2, ATAD2B, ATAD3A, ATAD3B, ATF1, ATF4, ATF5, ATF6, ATF7, ATG12, ATG16L1, ATG3, ATG4C,
ATG5, ATIC, ATL1, ATL2, ATL3, ATM, ATP13A1, ATP1A1, ATP2A2, ATP5F1B, ATP5F1E, ATP5MC1, ATP5MC2, ATP5MC3, ATP5ME, ATP5MF, ATP5MF-PTCD1, ATP5MG, ATP5MK, ATP5PB, ATP5PF, ATP6V0A2, ATP6V0B, ATP6V0D1, ATP6V0E1,
ATP6V0E2, ATP6V1A, ATP6V1D, ATP6V1E1, ATP7A, ATP7B, ATPAF2, ATPSCKMT, ATR, ATRAID, ATRIP, ATXN10, ATXN2, ATXN2L, ATXN7L2, AUNIP, AUP1, AURKA, AURKAIP1, AURKB, AVEN, AVL9, AVPI1, AZIN1, B2M,
B3GALNT2, B3GALT4, B3GALT6, B3GAT3, B4GALT2, B4GALT3, BABAM2, BAG1, BAG2, BAG4, BAG5, BAGE, BAGE2, BAGE3, BAGE4, BAGE5, BANF1, BATF2, BATF3, BAZ1A, BAZ1B, BBLN, BCAP29, BCAT1, BCAT2,
BCCIP, BCKDHA, BCL2L11, BCL2L13, BCL6B, BCL7B, BCL7C, BCLAF1, BCOR, BCR, BCS1L, BDP1, BEND3, BET1L, BFAR, BHLHE40, BICD2, BIRC5, BIRC6, BKGD, BLCAP, BLM, BLMH, BLOC1S3, BLOC1S4,
BLOC1S5, BLOC1S5-TXNDC5, BLOC1S6, BLTP2, BLVRB, BLZF1, BMP2K, BMPR1A, BMS1, BMS1P4, BNIP1, BOD1, BOLA3, BOLA3-DT, BOP1, BORA, BORCS7, BORCS7-ASMT, BPHL, BRAP, BRCA2, BRD10, BRD8, BRD9, BRIX1,
BRK1, BROX, BRPF1, BRWD1, BRWD1-AS1, BSG, BTAF1, BTBD1, BTBD19, BTD, BTF3, BTF3L4, BTK, BTN3A2, BUB1B, BUB3, BUD13, BUD23, BUD31, BYSL, BZW2, C10orf71, C10orf95, C11orf24, C11ORF48,
C11orf58, C11orf71, C14orf39, C15orf40, C15orf61, C16orf95, C18ORF21, C18orf32, C19orf12, C19orf25, C19orf48P, C19orf53, C19orf73, C1GALT1, C1orf122, C1orf159, C1orf174, C1orf216, C1orf35, C1QBP, C21orf58, C22orf39, C2CD2, C2CD2L, C2CD5,
C2orf68, C2orf76, C3orf38, C4orf33, C4orf46, C5orf15, C5orf22, C5orf24, C5orf34, C6orf120, C6orf52, C6orf89, C7orf25, C8G, C8orf82, C9orf40, C9orf43, C9orf78, C9orf85, CA5BP1, CAAP1, CAB39L, CABIN1, CACUL1, CACYBP,
CAD, CAGE1, CAHM, CALM2, CALM3, CALR, CALU, CAMK2G, CAMKK2, CAMKMT, CAMLG, CAMTA1, CAMTA2, CAND1, CANX, CAPN15, CAPRIN1, CAPZA1, CAPZB, CARD19, CARD9, CARF, CARINH, CARNMT1, CARS1,
CARS2, CASC3, CASP2, CASP8, CASS4, CATSPERD, CATSPERG, CBFA2T3, CBLL1, CBS, CBX3, CBX3P2, CBX5, CC2D2B, CCAR1, CCAR2, CCDC107, CCDC116, CCDC12, CCDC121, CCDC124, CCDC126, CCDC137, CCDC138, CCDC142,
CCDC148, CCDC157, CCDC163, CCDC169, CCDC169-SOHLH2, CCDC18, CCDC180, CCDC191, CCDC22, CCDC47, CCDC51, CCDC59, CCDC6, CCDC61, CCDC66, CCDC71L, CCDC78, CCDC8, CCDC85B, CCDC86, CCDC88A, CCDC88C, CCDC9, CCDC90B, CCDC97,
CCM2, CCN1, CCNA2, CCNB1, CCNB1IP1, CCND2, CCND3, CCNDBP1, CCNE1, CCNE2, CCNF, CCNH, CCNI, CCNJ, CCNL1, CCNL2, CCNT1, CCNT2, CCRL2, CCT2, CCT3, CCT4, CCT5, CCT6A, CCT6A2P,
CCT7, CCT8, CD164, CD2AP, CD320, CD33, CD46, CD55, CD63, CDC123, CDC14A, CDC26, CDC34, CDC42BPA, CDC42EP1, CDC42EP2, CDC42SE2, CDC45, CDC7, CDC73, CDCA3, CDCA4, CDCA7, CDCA8, CDHR2,
CDK10, CDK12, CDK13, CDK19, CDK4, CDK5, CDK5R1, CDK5RAP2, CDK5RAP3, CDK6, CDK9, CDKL1, CDKL3, CDKN2D, CDNF, CDPF1, CDT1, CDV3, CEBPB, CEBPZ, CELF1, CELSR3, CEMP1, CENPA, CENPF,
CENPH, CENPL, CENPM, CENPN, CENPO, CENPP, CENPS, CENPS-CORT, CENPT, CENPU, CEP104, CEP135, CEP192, CEP350, CEP43, CEP57, CEP63, CEP68, CEP76, CEP83, CEP85, CEP85L, CEP95, CERS6, CES2,
CETN3, CFAP20, CFAP298, CFAP410, CFAP418, CFAP57, CFAP68, CFAP97, CFDP1, CFL1, CFL1P1, CGGBP1, CHCHD1, CHCHD10, CHCHD2, CHCHD3, CHCHD4, CHCHD5, CHD1L, CHD9, CHEK1, CHEK2, CHERP, CHKA, CHLSN,
CHMP1B, CHMP3, CHMP5, CHP1, CHPT1, CHRAC1, CHST12, CHST2, CHSY1, CHTF8, CHTOP, CIAO1, CIAO2A, CIAO2B, CIDECP1, CIPC, CIRBP, CIRBP-AS1, CISD1, CISD2, CISH, CITED2, CITED4, CKAP2, CKS1B,
CKS2, CLASP1, CLCC1, CLCN2, CLCN3, CLCN6, CLCN7, CLEC11A, CLHC1, CLIC2, CLIC4, CLINT1, CLK1, CLK2, CLN3, CLN6, CLNS1A, CLOCK, CLP1, CLPB, CLPP, CLPTM1L, CLTC, CLTCL1, CLUH,
CLYBL, CMBL, CMC1, CMC2, CMPK1, CMSS1, CMTR2, CNBP, CNDP2, CNKSR3, CNNM3, CNOT1, CNOT10, CNOT11, CNOT4, CNOT7, CNOT8, CNOT9, CNPY2, CNPY3, CNST, COA1, COA4, COA6, COA7,
COA8, COASY, COG1, COG4, COG5, COG8, COIL, COLGALT1, COMMD10, COMMD3, COMMD3-BMI1, COMT, COMTD1, COP1, COPE, COPS4, COPS6, COPS7A, COPZ1, COQ10B, COQ4, COQ8A, CORO2A, COTL1, COX10,
COX15, COX18, COX19, COX20, COX4I1, COX5A, COX7A2L, COX7C, COXFA4, CPAP, CPEB1, CPEB2, CPED1, CPNE1, CPNE7, CPQ, CPSF1, CPSF3, CPSF4, CPSF6, CPSF7, CRACR2A, CRAT, CRCP, CREB3L4,
CREBZF, CRELD1, CRKL, CRLF3, CRLS1, CRPPA, CRTC1, CRY1, CRY2, CRYBB2P1, CRYZ, CS, CSDE1, CSE1L, CSF1, CSK, CSKMT, CSNK1D, CSNK1E, CSNK1G2, CSNK2A1, CSPP1, CSRNP1, CSTF1, CSTF2,
CSTF2T, CSTF3, CT55, CTBP1, CTBP1-DT, CTBP2, CTC1, CTCF, CTCFL, CTDP1, CTDSP1, CTDSPL2, CTIF, CTNNB1, CTPS1, CTSA, CTSC, CTTN, CTU1, CTU2, CUL1, CUL4A, CUL5, CUL9, CUTA,
CUTC, CUX1, CWC25, CXCL2, CXorf58, CYB561, CYB561A3, CYB5D1, CYB5R5, CYBA, CYC1, CYCS, CYP20A1, CYP4V2, CYP51A1, CYREN, CYRIB, CYSTM1, CZIB, D2HGDH, DALRD3, DANCR, DAP3, DARS1, DARS2,
DAZAP1, DBF4, DBI, DBIL5P, DBP, DCAF1, DCAF11, DCAF13, DCAF16, DCAF17, DCAF4, DCAF7, DCAKD, DCBLD1, DCK, DCLRE1B, DCLRE1C, DCPH1, DCTD, DCTN5, DCTN6, DCTPP1, DCUN1D3, DCUN1D4, DCUN1D5,
DCXR, DDB1, DDI2, DDIT3, DDIT4, DDOST, DDX1, DDX10, DDX11, DDX17, DDX18, DDX19A, DDX20, DDX21, DDX23, DDX28, DDX31, DDX39A, DDX39B, DDX3X, DDX41, DDX42, DDX46, DDX49, DDX5,
DDX50, DDX51, DDX54, DDX55, DDX56, DDX59, DDX6, DEGS1, DEK, DELE1, DENND4B, DENND6B, DENR, DEPDC5, DERL1, DERL2, DERL3, DESI1, DESI2, DFFA, DFFB, DGAT2, DGCR2, DGCR6L, DGCR8,
DGLUCY, DGUOK, DHCR24, DHCR7, DHDDS, DHODH, DHPS, DHRS12, DHRS13, DHRS3, DHX15, DHX29, DHX33, DHX34, DHX35, DHX36, DHX37, DHX40, DHX9, DIABLO, DIAPH1, DIDO1, DIMT1, DIP2A, DIS3,
DIS3L, DIS3L2, DKC1, DLAT, DLD, DLEU1, DLG2, DLX1, DMAC1, DMAC2L, DMTF1, DMXL1, DNA2, DNAAF10, DNAAF19, DNAAF2, DNAAF5, DNAAF6, DNAAF8, DNAH14, DNAI4, DNAJA1, DNAJA2, DNAJA3, DNAJB12,
DNAJB2, DNAJB9, DNAJC1, DNAJC10, DNAJC11, DNAJC12, DNAJC14, DNAJC16, DNAJC2, DNAJC25, DNAJC25-GNG10, DNAJC3, DNAJC30, DNAJC8, DNAJC9, DNAJC9-AS1, DNLZ, DNMT1, DNMT3B, DNPEP, DNPH1, DNTTIP2, DOHH, DOLK, DOP1A,
DOT1L, DPAGT1, DPH1, DPH2, DPH3, DPH5, DPH6, DPH7, DPM1, DPM2, DPP3, DPP7, DPP8, DPY19L3, DPY19L4, DPY30, DR1, DRC10, DRC8, DRC9, DRG1, DRG2, DROSHA, DSCC1, DTD2,
DTL, DTWD1, DTX3L, DTYMK, DUS2, DUS3L, DUS4L, DUSP1, DUSP11, DUSP12, DUSP14, DUSP28, DUSP7, DUT, DVL1, DXO, DYM, DYNC1LI2, DYNC2I1, DYNC2I2, DYNLL1, DYNLT1, DYNLT2, DYNLT2B, DYNLT4,
DYRK1A, DYRK3, E2F1, E2F3, E2F4, E2F5, E2F6, E2F8, E4F1, EARS2, EBAG9, EBNA1BP2, EBPL, ECE2, ECHDC1, ECPAS, ECSIT, EDEM2, EDEM3, EDF1, EEA1, EEF1A1, EEF1AKMT1, EEF1AKMT3, EEF1B2,
EEF1D, EEF1E1, EEF1E1-BLOC1S5, EEF1G, EEF2, EEF2K, EEF2KMT, EFTUD2, EGLN2, EHD1, EHMT1, EI24, EIF1AD, EIF1AX, EIF2A, EIF2AK1, EIF2B1, EIF2B3, EIF2B4, EIF2B5, EIF2D, EIF2S1, EIF2S3, EIF3A, EIF3B,
EIF3D, EIF3E, EIF3G, EIF3H, EIF3I, EIF3J, EIF3K, EIF3L, EIF3M, EIF4A1, EIF4A2, EIF4A3, EIF4B, EIF4E, EIF4E2, EIF4EBP1, EIF4EBP3, EIF4G1, EIF4G2, EIF4G3, EIF4H, EIF5, EIF5A, EIF5A2, EIF5B,
EIF6, ELAC2, ELAVL3, ELF1, ELK1, ELK4, ELL, ELOA, ELOC, ELOF1, ELOVL1, ELOVL5, ELOVL6, ELP1, ELP2, ELP3, ELP6, EMC1, EMC2, EMC3, EMC7, EMC8, EMD, EME1, EME2,
EMG1, EMP3, ENDOG, ENKUR, ENO1, ENO1-AS1, ENOPH1, ENOSF1, ENTPD3-AS1, ENTPD6, ENTR1, ENY2, EOLA2, EP400, EP400P1, EPB41, EPB41L4A-AS1, EPB41L4B, EPC1, EPCIP-AS1, EPM2A, EPM2AIP1, EPOP, EPRS1, EPS15,
ERAL1, ERAP1, ERBIN, ERCC1, ERCC3, ERCC5, ERCC6, ERCC6L2, ERCC6L2-AS1, ERCC8, ERF, ERH, ERI1, ERI2, ERI3, ERICH1, ERLIN1, ERLIN2, ERMARD, ERP29, ESCO1, ESD, ESF1, ESR2, ESRRA,
ESS2, ESYT2, ETF1, ETFB, ETFDH, ETS2, ETV3, ETV6, EWSR1, EXD1, EXOC3, EXOC3-AS1, EXOSC1, EXOSC2, EXOSC3, EXOSC4, EXOSC5, EXOSC6, EXOSC7, EXOSC8, EXOSC9, EXPH5, EXTL2, EYA3, EZH2,
F11R, F2RL3, FAAP100, FABP5P3, FADS1, FAF1, FAHD1, FAM117B, FAM120A, FAM120AOS, FAM124B, FAM133B, FAM13A, FAM162A, FAM168B, FAM174C, FAM185A, FAM20B, FAM216A, FAM227B, FAM234A, FAM241A, FAM3C, FAM53A, FAM53C,
FAM76B, FAM78A, FAM86C2P, FAM86EP, FAN1, FANCA, FANCC, FANCD2, FANCE, FANCF, FANCI, FAR1, FARS2, FARSA, FARSB, FASN, FASTK, FASTKD1, FASTKD2, FASTKD3, FASTKD4, FAU, FBH1, FBL, FBXL13,
FBXL17, FBXL4, FBXL5, FBXL6, FBXO15, FBXO17, FBXO22, FBXO30, FBXO31, FBXO4, FBXO45, FBXO5, FBXW2, FBXW5, FBXW7, FBXW8, FCF1, FCHSD2, FDPS, FDX2, FDXACB1, FEM1A, FEM1B, FEM1C, FEN1,
FERMT3, FGD6, FGFBP3, FGFR1OP2, FHIT, FHOD1, FIS1, FITM2, FKBP14, FKBP2, FKBP4, FKBP5, FKBP7, FKBP8, FKBP9, FLAD1, FLJ13224, FLJ21408, FLJ42351, FLNC, FLVCR1, FLVCR1-DT, FMC1, FNBP1, FNBP4,
FNDC3A, FNIP1, FNTA, FOSL1, FOSL2, FOXJ3, FOXK1, FOXK2, FOXN2, FOXO3, FOXP4, FOXRED1, FOXRED2, FPGS, FPR3, FRAT2, FSAF1, FSCN1, FTL, FTO, FTSJ1, FTSJ3, FUBP1, FUBP3, FUCA2,
FUNDC2, FUS, FUT2BP, FXN, FYCO1, FZD9, FZR1, G3BP1, G3BP2, G6PC3, GAB3, GABPA, GABPB1, GABPB1-IT1, GABPB2, GADD45A, GADD45GIP1, GAL, GALE, GALNS, GALNT11, GALNT2, GALNT5, GALNT7, GANC,
GAPDH, GAR1, GARS1, GART, GAS5, GATAD1, GATC, GATD1, GATD3, GBA1, GBA1LP, GBE1, GCDH, GCFC2, GCLC, GCLM, GCN1, GCSH, GDAP2, GDF9, GDI2, GEMIN4, GEMIN5, GEMIN6, GEMIN7,
GEMIN8, GET4, GFM1, GFM2, GFOD1, GFPT1, GFUS, GGA1, GGA2, GGA3, GGACT, GGCT, GGPS1, GHITM, GID4, GID8, GIN1, GINM1, GINS3, GLB1, GLB1L2, GLE1, GLI4, GLOD4, GLRX2,
GLRX3, GLRX5, GLS, GLT8D1, GLUD1, GLUL, GLYR1, GMCL1, GMEB2, GMNN, GMPPA, GMPR, GMPS, GNA13, GNB1, GNB1L, GNB4, GNG5, GNL2, GNL3, GNL3L, GNPAT, GNPDA1, GNPNAT1, GNRHR2,
GOLGA1, GOLGA2, GOLGA4, GOLGA5, GOLGA8A, GOLIM4, GOLPH3, GOLT1B, GOPC, GORASP2, GOT2, GP1BB, GPALPP1, GPAT4, GPATCH3, GPATCH4, GPBP1, GPBP1L1, GPCPD1, GPHN, GPN1, GPN3, GPR176, GRB10, GRHPR,
GRK4, GRK5, GRK6, GRPEL1, GRPEL2, GRSF1, GRWD1, GSDMD, GSE1, GSK3A, GSK3B, GSPT1, GSS, GSTCD, GSTK1, GSTP1, GTF2A1, GTF2B, GTF2E1, GTF2F2, GTF2H1, GTF2H3, GTF2I, GTF3A, GTF3C2,
GTF3C4, GTF3C6, GTPBP10, GTPBP2, GTPBP3, GTPBP4, GTPBP8, GUCD1, GUF1, GUK1, GUSB, GYPC, GYS1, H2AC11, H2AC12, H2AC13, H2AC15, H2AC25, H2AC4, H2AC6, H2AC7, H2AC8, H2AX, H2AZ1, H2AZ2,
H2BC11, H2BC12, H2BC13, H2BC15, H2BC26, H2BC4, H2BC7, H2BC8, H3C2, H3C4, H4C2, H4C3, H4C4, H4C8, HACL1, HACL2, HADH, HADHA, HADHB, HAGH, HAGHL, HAPSTR1, HAUS2, HAUS3, HAUS4,
HAUS7, HAUS8, HBBP1, HBP1, HBQ1, HCFC1, HCFC1R1, HCG11, HCG18, HCG25, HDAC2, HDAC3, HDAC4, HDAC6, HDDC2, HDDC3, HDGF, HDHD5-AS1, HDLBP, HEATR1, HECTD1, HECTD3, HELQ, HEMK2, HERC1,
HERPUD1, HERPUD2, HES1, HES4, HES6, HEXD, HEXIM1, HGS, HGSNAT, HIBADH, HIF1A, HIGD2A, HILPDA, HINFP, HINT1, HINT3, HIPK3, HIRA, HIRIP3, HLCS, HLTF, HM13, HMBOX1, HMBS, HMG20A,
HMGA1, HMGB1, HMGB2, HMGCL, HMGCR, HMGN1, HMGN2, HMGN4, HMGXB3, HMMR, HMOX2, HMX3, HNRNPA1, HNRNPA1P10, HNRNPA2B1, HNRNPA3, HNRNPAB, HNRNPC, HNRNPD, HNRNPDL, HNRNPF, HNRNPH1, HNRNPH3, HNRNPK, HNRNPL,
HNRNPLL, HNRNPR, HNRNPU, HNRNPUL1, HNRNPUL2, HNRNPUL2-BSCL2, HOMER1, HOXB9, HP1BP3, HPCAL1, HPD, HPS1, HPS4, HPS5, HRAS, HS2ST1, HSCB, HSD11B1L, HSF1, HSF2BP, HSP90AB1, HSP90B1, HSPA14, HSPA1L, HSPA4,
HSPA4L, HSPA5, HSPA8, HSPA9, HSPB1, HSPB9, HSPBAP1, HSPBP1, HSPD1, HSPE1, HSPE1-MOB4, HSPH1, HTATIP2, HTATSF1, HTR5A, HTRA2, HUS1, HYAL2, HYAL3, HYPK, IARS1, IARS2, IBA57, ICA1, ICAM1,
ICAM4, ICAM5, ICE1, ICE2, IDE, IDH3G, IDI1, IDUA, IER2, IFI30, IFITM5, IFNAR2, IFRD2, IFT122, IFT140, IFT38, IFT81, IGF2BP1, IGF2BP3, IGFLR1, IGHMBP2, IGSF9, IK, IKBKB, IKZF4,
IKZF5, IL15RA, IL40, IL4I1, IL6, ILF2, ILF3, ILK, IMMP2L, IMMT, IMP3, IMP4, IMPA2, IMPACT, IMPDH2, INCENP, ING1, ING3, ING5, INKA2, INO80, INO80B, INO80B-WBP1, INO80C, INO80E,
INSIG1, INTS1, INTS10, INTS12, INTS13, INTS14, INTS4, INTS6, INTS7, INTS9, IPMK, IPO11, IPO13, IPO4, IPO7, IPPK, IQCK, IQGAP2, IRAK1, IRAK4, IREB2, IRF2, IRF2BP2, ISCA1, ISCU,
ISG15, ISG20, ISG20L2, ISL2, ISOC2, IST1, ISY1, ISY1-RAB43, ISYNA1, ITFG1, ITFG2, ITGB1, ITGB1BP1, ITPA, ITPR1, ITPR3, ITPRID2, IVNS1ABP, IWS1, IZUMO4, JADE1, JADE2, JAG2, JAGN1, JARID2,
JKAMP, JMJD4, JMJD6, JMY, JOSD1, JOSD2, JPT1, JPT2, JPX, JTB, JUNB, JUND, KANSL2, KANSL3, KARS1, KAT2A, KAT5, KAT8, KATNB1, KATNBL1, KAZALD1, KBTBD2, KBTBD6, KBTBD8, KCMF1,
KCNAB2, KCNH4, KCNK5, KCNQ5, KCTD20, KCTD5, KDM1A, KDM3A, KDM4C, KDM5C, KDM7A, KEAP1, KGD4, KHDC4, KHDRBS1, KHK, KHSRP, KIAA0319L, KIAA0586, KIAA1143, KIAA1328, KIAA1586, KIAA1958, KICS2, KIF11,
KIF15, KIF18B, KIF20A, KIF20B, KIF21A, KIF22, KIF23, KIF2A, KIF2C, KIF5B, KIF9, KIFC3, KISS1R, KLC4, KLF1, KLF10, KLF11, KLF16, KLF3, KLF6, KLF9, KLHDC10, KLHDC3, KLHDC4, KLHL12,
KLHL15, KLHL17, KLHL18, KLHL21, KLHL22, KLHL23, KLHL24, KLLN, KMT2A, KMT2C, KMT2E, KNOP1, KNTC1, KPNA2, KPNA3, KPNA4, KPNA5, KPNB1, KPTN, KREMEN2, KRI1, KRIT1, KRR1, KTI12, KXD1,
L2HGDH, L3HYPDH, LAGE3, LAMP1, LAMTOR2, LAMTOR4, LAMTOR5, LANCL2, LAP3, LAPTM4B, LARP1, LARP1B, LARP4, LARP7, LARS1, LARS2, LAS1L, LBR, LCLAT1, LCMT2, LCORL, LCP1, LDAH, LDB1, LDHA,
LDHB, LEF1, LEKR1, LENG8, LETM1, LETMD1, LGALS12, LIAS, LIG3, LIMD1, LIN28B, LIN54, LIN9, LINC00115, LINC00200, LINC00235, LINC00324, LINC00339, LINC00471, LINC00526, LINC01011, LINC01465, LINC01547, LINC01816, LINGO1,
LINS1, LIPC, LIPT1, LMBRD2, LMLN, LMNB1, LMNB2, LNP1, LNX2, LOC100129518, LOC100130691, LOC100131496, LOC100131564, LOC100131655, LOC100132356, LOC100133091, LOC100133315, LOC100268168, LOC100270746, LOC100272217, LOC100287042, LOC100288069, LOC100288181, LOC100288842, LOC100289361,
LOC100289511, LOC100289561, LOC100499484, LOC100505549, LOC100506023, LOC100506083, LOC100506469, LOC100506746, LOC100506844, LOC100507053, LOC100507217, LOC100507250, LOC100507346, LOC100507373, LOC100507501, LOC100507557, LOC100507634, LOC100630918, LOC100630923, LOC148413, LOC150776, LOC151174, LOC153684, LOC256880, LOC257396,
LOC283335, LOC283922, LOC388553, LOC391322, LOC440028, LOC440600, LOC554206, LOC642236, LOC643339, LOC643387, LOC643770, LOC644656, LOC644961, LOC648691, LOC652276, LOC728743, LOC728752, LOC729506, LOC81691, LOC93622, LONP1, LPXN, LRBA, LRFN4, LRP8,
LRPPRC, LRR1, LRRC14, LRRC20, LRRC27, LRRC40, LRRC41, LRRC45, LRRC47, LRRC56, LRRC57, LRRC58, LRRC59, LRRC61, LRRC8B, LRRC8D, LRSAM1, LRWD1, LSG1, LSM1, LSM10, LSM14A, LSM14B, LSM3, LSM4,
LSM5, LSM7, LSR, LSS, LTAP1, LTN1, LTO1, LTV1, LUC7L, LUC7L2, LUC7L3, LYAR, LYL1, LYPLA1, LYRM1, LYRM2, LYRM4, LYRM7, LZIC, LZTR1, LZTS2, M6PR, MACIR, MACO1, MACROD1,
MAD2L1, MAD2L1BP, MADD, MAEA, MAF1, MAGOHB, MAK16, MALAT1, MALSU1, MAN1A2, MAN1B1, MAN2A2, MAN2C1, MANBAL, MAP1LC3B, MAP1LC3B2, MAP1S, MAP2K1, MAP2K5, MAP2K7, MAP3K12, MAP3K14, MAP3K4, MAP3K5, MAP3K8,
MAP4, MAP4K1, MAP4K5, MAPDA, MAPK1, MAPK12, MAPK1IP1L, MAPK6, MAPK8IP3, MAPKAPK3, MAPKAPK5, MAPKAPK5-AS1, MARCHF6, MARCHF7, MARCHF8, MARS2, MARVELD1, MAST2, MASTL, MAT2A, MATCAP2, MATR3, MAX, MAZ, MBD3,
MBD4, MBD6, MBLAC2, MBNL1, MBOAT7, MBTD1, MBTPS1, MBTPS2, MCCC2, MCEE, MCL1, MCM2, MCM3, MCM3AP, MCM3AP-AS1, MCM4, MCM7, MCM8, MCMBP, MCRIP1, MCRIP2, MCRS1, MCTS1, MCTS2, MCUR1,
MDC1, MDH1, MDH1B, MDH2, MDM4, MDN1, ME2, MEA1, MEAF6, MECR, MED10, MED11, MED14, MED15, MED18, MED19, MED20, MED22, MED26, MEF2D, MEIS2, MEMO1, MEPCE, METAP1, METAP1D,
METAP2, METTL1, METTL13, METTL16, METTL21A, METTL23, METTL25, METTL25B, METTL26, METTL2B, METTL3, METTL4, METTL5, METTL8, MEX3B, MEX3C, MEX3D, MFAP1, MFN2, MFSD1, MFSD11, MFSD12, MFSD8, MGA, MGAT2,
MGC72080, MGME1, MGST3, MIAT, MIB2, MICAL2, MICALL2, MICOS10, MICOS10-NBL1, MICOS13, MIDN, MIEF1, MIER1, MIER2, MIF, MIF4GD, MIIP, MIMS1, MINDY2, MIPEP, MIR1204, MIR1207, MIR1282, MIR1292, MIR1306,
MIR130B, MIR141, MIR142, MIR1469, MIR153-1, MIR1539, MIR17, MIR17HG, MIR18A, MIR1908, MIR191, MIR1915, MIR1915HG, MIR19A, MIR200C, MIR20A, MIR22HG, MIR2861, MIR301B, MIR3143, MIR3153, MIR3175, MIR3178, MIR3188, MIR3193,
MIR3199-1, MIR3199-2, MIR320A, MIR3618, MIR3651, MIR3652, MIR3655, MIR3656, MIR3667HG, MIR3684, MIR3912, MIR3913-1, MIR3913-2, MIR3917, MIR3918, MIR3939, MIR3960, MIR425, MIR4256, MIR4258, MIR4426, MIR4441, MIR4449, MIR4453, MIR4453HG,
MIR4470, MIR4479, MIR4505, MIR4515, MIR4519, MIR4521, MIR4523, MIR4529, MIR4646, MIR4651, MIR4659A, MIR4659B, MIR4664, MIR4665, MIR4707, MIR4716, MIR4727, MIR4734, MIR4738, MIR4741, MIR4750, MIR4754, MIR4784, MIR611, MIR632,
MIR636, MIR659, MIR718, MIR760, MIR762, MIR92B, MIRLET7I, MIS12, MISO1, MITD1, MITF, MIX23, MKKS, MKRN2, MKRN3, MLEC, MLH1, MLH3, MLLT1, MLLT10, MLLT6, MLST8, MLXIP, MMAA, MMAB,
MMACHC, MMS19, MND1, MNT, MOB1B, MOB3A, MOCS2, MOCS3, MOGS, MON1A, MORC2, MORF4L1, MORF4L2, MPC1, MPDU1, MPG, MPHOSPH10, MPHOSPH6, MPI, MPLKIP, MPV17, MRE11, MRFAP1, MRI1, MRM1,
MRM2, MRM3, MRNIP, MROH8, MRPL1, MRPL11, MRPL12, MRPL14, MRPL15, MRPL17, MRPL18, MRPL2, MRPL20, MRPL21, MRPL23, MRPL24, MRPL27, MRPL28, MRPL3, MRPL30, MRPL32, MRPL34, MRPL35, MRPL36, MRPL37,
MRPL4, MRPL40, MRPL42, MRPL43, MRPL45, MRPL45P2, MRPL46, MRPL47, MRPL48, MRPL49, MRPL50, MRPL51, MRPL52, MRPL54, MRPL57, MRPL58, MRPS11, MRPS12, MRPS14, MRPS15, MRPS16, MRPS17, MRPS18C, MRPS2, MRPS21,
MRPS23, MRPS25, MRPS26, MRPS27, MRPS28, MRPS30, MRPS31, MRPS33, MRPS34, MRPS35, MRPS5, MRPS6, MRPS7, MRRF, MRTO4, MSH2, MSH6, MSL2, MST1P2, MSTO1, MSTO2P, MTCH1, MTCH2, MTDH, MTERF2,
MTERF3, MTF1, MTF2, MTFP1, MTFR2, MTG2, MTHFD1, MTHFD1L, MTHFD2, MTHFD2L, MTHFR, MTHFS, MTIF2, MTIF3, MTMR9, MTPAP, MTR, MTRES1, MTREX, MTRF1, MTRFR, MTRR, MTSS2, MTTP, MTX1,
MTX2, MUC1, MUTYH, MVB12A, MVK, MXD1, MXD3, MYB, MYBBP1A, MYCBP2, MYD88, MYDGF, MYH7B, MYL12A, MYL12B, MYLIP, MYNN, MYO19, MYO1C, MYO9A, MYO9B, MZT1, MZT2A, MZT2B, N4BP2L2

Set: MYC_K562_hg19_4
